Sepia officinalis: curated Gene Ontology annotations
Source: UniProt-GOA
Evidence codes: IDA direct assay; IEP expression pattern; ISS sequence or structural similarity

cytochrome-c oxidase activity (molecular function, GO:0004129)
- COI (Cytochrome c oxidase subunit 1): enables, ISS

retinal binding (molecular function, GO:0016918)
- RHO (Rhodopsin): enables, ISS

regulation of muscle contraction (biological process, GO:0006937)
- P85069 (Ovarian jelly-peptide 3): involved in, IDA PMID:16434122
- P85067 (Ovarian jelly-peptide 1): involved in, IDA PMID:16434122

sexual reproduction (biological process, GO:0019953)
- P85069: involved in, IEP PMID:16434122
- P85067: involved in, IEP PMID:16434122

extracellular region (cellular component, GO:0005576)
- P85069: located in, IDA PMID:16434122
- P85067: located in, IDA PMID:16434122

membrane (cellular component, GO:0016020)
- RHO: located in, ISS

mitochondrial inner membrane (cellular component, GO:0005743)
- COI: located in, ISS

plasma membrane (cellular component, GO:0005886)
- RHO: located in, ISS
